Nephropathy
Homo sapiens, Human Phenotype Ontology gene annotations

A nonspecific term referring to disease or damage of the kidneys.

Identifier: HP:0000112
Parent terms: is a Abnormal renal physiology

Genes with this phenotype in their diseases (103):
- ABCC8 (ATP binding cassette subfamily C member 8): MODY (ORPHA:552, occasional)
- ADA2 (adenosine deaminase 2): Sneddon syndrome (ORPHA:820, occasional)
- APPL1 (adaptor protein, phosphotyrosine interacting with PH domain and leucine zipper 1): MODY (ORPHA:552, occasional)
- BLK (BLK proto-oncogene, Src family tyrosine kinase): MODY (ORPHA:552, occasional)
- CC2D2A (coiled-coil and C2 domain containing 2A): Joubert syndrome with oculorenal defect (ORPHA:2318, very frequent); Joubert syndrome with hepatic defect (ORPHA:1454, frequent)
- CCND1 (cyclin D1): Multiple myeloma (ORPHA:29073, frequent)
- CEL (carboxyl ester lipase): MODY (ORPHA:552, occasional)
- CEP120 (centrosomal protein 120): Jeune syndrome (ORPHA:474, occasional)
- CEP290 (centrosomal protein 290): Joubert syndrome with oculorenal defect (ORPHA:2318, very frequent)
- CISD2 (CDGSH iron sulfur domain 2): Wolfram syndrome (ORPHA:3463, frequent)
- CLDN19 (claudin 19): Primary hypomagnesemia with hypercalciuria and nephrocalcinosis with severe ocular involvement (ORPHA:2196, very frequent)
- COL4A5 (collagen type IV alpha 5 chain): X-linked Alport syndrome-diffuse leiomyomatosis (ORPHA:1018, frequent)
- COL4A6 (collagen type IV alpha 6 chain): X-linked Alport syndrome-diffuse leiomyomatosis (ORPHA:1018, frequent)
- CPOX (coproporphyrinogen oxidase): Hereditary coproporphyria (ORPHA:79273, occasional)
- DYNC2H1 (dynein cytoplasmic 2 heavy chain 1): Jeune syndrome (ORPHA:474, occasional)
- DYNC2I1 (dynein 2 intermediate chain 1): Jeune syndrome (ORPHA:474, occasional)
- DYNC2I2 (dynein 2 intermediate chain 2): Jeune syndrome (ORPHA:474, occasional)
- DYNC2LI1 (dynein cytoplasmic 2 light intermediate chain 1): Jeune syndrome (ORPHA:474, occasional)
- FAM20A (FAM20A golgi associated secretory pathway pseudokinase): Enamel-renal syndrome (ORPHA:1031, very frequent)
- FGA (fibrinogen alpha chain): familial visceral amyloidosis (OMIM:105200)
- FOXI1 (forkhead box I1): Pendred syndrome (ORPHA:705, occasional)
- GCK (glucokinase): MODY (ORPHA:552, occasional)
- GLA (galactosidase alpha): Fabry disease (ORPHA:324, frequent)
- GON7 (GON7 subunit of KEOPS complex): Galloway-Mowat syndrome (ORPHA:2065, very frequent)
- HIC1 (HIC ZBTB transcriptional repressor 1): Miller-Dieker syndrome (ORPHA:531, occasional)
- HNF1A (HNF1 homeobox A): MODY (ORPHA:552, occasional)
- HNF4A (hepatocyte nuclear factor 4 alpha): MODY (ORPHA:552, occasional)
- HPRT1 (hypoxanthine phosphoribosyltransferase 1): Hypoxanthine guanine phosphoribosyltransferase partial deficiency (ORPHA:79233, frequent)
- IFT140 (intraflagellar transport 140): Jeune syndrome (ORPHA:474, occasional); Cranioectodermal dysplasia 5 (OMIM:621180, 1/1)
- IFT172 (intraflagellar transport 172): Jeune syndrome (ORPHA:474, occasional)
- IFT80 (intraflagellar transport 80): Jeune syndrome (ORPHA:474, occasional)
- INPP5E (inositol polyphosphate-5-phosphatase E): Joubert syndrome 1 (OMIM:213300, 1/1); Joubert syndrome with hepatic defect (ORPHA:1454, frequent)
- INS (insulin): MODY (ORPHA:552, occasional)
- JKAMP (JNK1/MAPK8 associated membrane protein): neurodevelopmental disorder with seizures and impaired intellectual and language development (OMIM:621533, 1/1)
- KCNJ10 (potassium inwardly rectifying channel subfamily J member 10): Pendred syndrome (ORPHA:705, occasional)
- KCNJ11 (potassium inwardly rectifying channel subfamily J member 11): MODY (ORPHA:552, occasional)
- KIAA0753 (KIAA0753): Jeune syndrome (ORPHA:474, occasional)
- KLF11 (KLF transcription factor 11): MODY (ORPHA:552, occasional)
- LAGE3 (L antigen family member 3): Galloway-Mowat syndrome (ORPHA:2065, very frequent)
- MAFB (MAF bZIP transcription factor B): Multicentric carpo-tarsal osteolysis with or without nephropathy (ORPHA:2774, frequent)
- MEFV (MEFV innate immunity regulator, pyrin): Familial Mediterranean fever (ORPHA:342, occasional)
- MMACHC (metabolism of cobalamin associated C): methylmalonic aciduria and homocystinuria type cblC (OMIM:277400)
- MT-CO1 (mitochondrially encoded cytochrome c oxidase I): MELAS (ORPHA:550, occasional)
- MT-CO2 (mitochondrially encoded cytochrome c oxidase II): MELAS (ORPHA:550, occasional)
- MT-CO3 (mitochondrially encoded cytochrome c oxidase III): MELAS (ORPHA:550, occasional)
- MT-ND1 (mitochondrially encoded NADH dehydrogenase 1): MELAS (ORPHA:550, occasional)
- MT-ND4 (mitochondrially encoded NADH dehydrogenase 4): MELAS (ORPHA:550, occasional)
- MT-ND5 (mitochondrially encoded NADH dehydrogenase 5): MELAS (ORPHA:550, occasional)
- MT-ND6 (mitochondrially encoded NADH dehydrogenase 6): MELAS (ORPHA:550, occasional)
- MT-TF (mitochondrially encoded tRNA phenylalanine): MELAS (ORPHA:550, occasional)
- MT-TH (mitochondrially encoded tRNA histidine): MELAS (ORPHA:550, occasional)
- MT-TL1 (mitochondrially encoded tRNA leucine 1 (UUA/G)): MELAS (ORPHA:550, occasional)
- MT-TQ (mitochondrially encoded tRNA glutamine): MELAS (ORPHA:550, occasional)
- MT-TS1 (mitochondrially encoded tRNA serine 1 (UCN)): MELAS (ORPHA:550, occasional)
- MT-TS2 (mitochondrially encoded tRNA serine 2 (AGU/C)): MELAS (ORPHA:550, occasional)
- MT-TW (mitochondrially encoded tRNA tryptophan): MELAS (ORPHA:550, occasional)
- MYH9 (myosin heavy chain 9): MYH9-related syndromic thrombocytopenia (ORPHA:182050, frequent)
- NEUROD1 (neuronal differentiation 1): MODY (ORPHA:552, occasional)
- NLRP3 (NLR family pyrin domain containing 3): Muckle-Wells syndrome (ORPHA:575, frequent)
- NOD2 (nucleotide binding oligomerization domain containing 2): Blau syndrome (ORPHA:90340, occasional)
- NPHP1 (nephrocystin 1): Joubert syndrome with renal defect (ORPHA:220497, very frequent)
- NUP107 (nucleoporin 107): Galloway-Mowat syndrome (ORPHA:2065, very frequent)
- NUP133 (nucleoporin 133): Galloway-Mowat syndrome (ORPHA:2065, very frequent)
- OSGEP (O-sialoglycoprotein endopeptidase): Galloway-Mowat syndrome (ORPHA:2065, very frequent)
- PAFAH1B1 (platelet activating factor acetylhydrolase 1b regulatory subunit 1): Miller-Dieker syndrome (ORPHA:531, occasional)
- PAX4 (paired box 4): MODY (ORPHA:552, occasional)
- PAX6 (paired box 6): WAGR syndrome (OMIM:194072)
- PDX1 (pancreatic and duodenal homeobox 1): MODY (ORPHA:552, occasional)
- PRDX1 (peroxiredoxin 1): methylmalonic aciduria and homocystinuria type cblC (OMIM:277400)
- PRODH (proline dehydrogenase 1): Hyperprolinemia type 1 (ORPHA:419, frequent)
- PSKH1 (protein serine kinase H1): cholestasis, progressive familial intrahepatic, 13 (OMIM:620962, 1/1)
- RPGRIP1L (RPGRIP1 like): Joubert syndrome with renal defect (ORPHA:220497, very frequent); Joubert syndrome with hepatic defect (ORPHA:1454, frequent)
- SAA1 (serum amyloid A1): AA amyloidosis (ORPHA:85445, very frequent)
- SCARB2 (scavenger receptor class B member 2): action myoclonus-renal failure syndrome (OMIM:254900)
- SCNN1A (sodium channel epithelial 1 subunit alpha): Liddle syndrome (ORPHA:526, frequent)
- SCNN1B (sodium channel epithelial 1 subunit beta): Liddle syndrome (ORPHA:526, frequent)
- SCNN1G (sodium channel epithelial 1 subunit gamma): Liddle syndrome (ORPHA:526, frequent)
- SEC61A1 (SEC61 translocon subunit alpha 1): hyperuricemic nephropathy, familial juvenile type 4 (OMIM:617056, 5/5)
- SLC26A4 (solute carrier family 26 member 4): Pendred syndrome (ORPHA:705, occasional)
- SLC2A2 (solute carrier family 2 member 2): Fanconi-Bickel syndrome (ORPHA:2088, occasional)
- SLC5A2 (solute carrier family 5 member 2): Familial renal glucosuria (ORPHA:69076, obligate)
- SMARCAL1 (SNF2 related chromatin remodeling annealing helicase 1): Schimke immuno-osseous dysplasia (ORPHA:1830, very frequent)
- TMEM138 (transmembrane protein 138): Joubert syndrome with oculorenal defect (ORPHA:2318, very frequent)
- TMEM216 (transmembrane protein 216): Joubert syndrome with oculorenal defect (ORPHA:2318, very frequent)
- TMEM231 (transmembrane protein 231): Joubert syndrome with oculorenal defect (ORPHA:2318, very frequent)
- TMEM237 (transmembrane protein 237): Joubert syndrome with renal defect (ORPHA:220497, very frequent); Joubert syndrome with oculorenal defect (ORPHA:2318, very frequent)
- TMEM67 (transmembrane protein 67): Joubert syndrome with hepatic defect (ORPHA:1454, frequent)
- TP53RK (TP53 regulating kinase): Galloway-Mowat syndrome (ORPHA:2065, very frequent)
- TPRKB (TP53RK binding protein): Galloway-Mowat syndrome (ORPHA:2065, very frequent)
- TREX1 (three prime repair exonuclease 1): Retinal vasculopathy with cerebral leukoencephalopathy and systemic manifestations (ORPHA:247691, frequent)
- TTC21B (tetratricopeptide repeat domain 21B): Jeune syndrome (ORPHA:474, occasional)
- TTR (transthyretin): ATTRV30M amyloidosis (ORPHA:85447, very frequent)
- VIPAS39 (VPS33B interacting protein, apical-basolateral polarity regulator, spe-39 homolog): arthrogryposis, renal dysfunction, and cholestasis 2 (OMIM:613404)
- VPS33B (VPS33B late endosome and lysosome associated): arthrogryposis, renal dysfunction, and cholestasis 1 (OMIM:208085)
- WAS (WASP actin nucleation promoting factor): Wiskott-Aldrich syndrome (OMIM:301000); Wiskott-Aldrich syndrome (ORPHA:906, occasional)
- WDR19 (WD repeat domain 19): Jeune syndrome (ORPHA:474, occasional)
- WDR4 (WDR4 tRNA N7-guanosine methyltransferase non-catalytic subunit): Galloway-Mowat syndrome (ORPHA:2065, very frequent)
- WDR73 (WD repeat domain 73): Galloway-Mowat syndrome (ORPHA:2065, very frequent)
- WFS1 (wolframin ER transmembrane glycoprotein): Wolfram syndrome (ORPHA:3463, frequent)
- WT1 (WT1 transcription factor): Denys-Drash syndrome (ORPHA:220, very frequent); Denys-Drash syndrome (OMIM:194080); WAGR syndrome (OMIM:194072)
- YRDC (yrdC N6-threonylcarbamoyltransferase domain containing): Galloway-Mowat syndrome (ORPHA:2065, very frequent)
- YWHAE (tyrosine 3-monooxygenase/tryptophan 5-monooxygenase activation protein epsilon): Miller-Dieker syndrome (ORPHA:531, occasional)
- ZNF423 (zinc finger protein 423): Joubert syndrome with oculorenal defect (ORPHA:2318, very frequent)
